Organism: Saccharomyces cerevisiae S288C
Source: Alliance of Genome Resources disease annotations
Evidence codes: IEA electronic annotation; IMP mutant phenotype; ISS sequence or structural similarity

Associated genes (1):
- MRPL3 (mitochondrial 54S ribosomal protein mL44 MRPL3): implicated, IMP PMID:38950860; ISS based on MRPL44 (Hsa) PMID:38950860 | implicated via orthology, IEA based on MRPL44 (Hsa)

Disease: combined oxidative phosphorylation deficiency 16
A combined oxidative phosphorylation deficiency that has material basis in homozygous or compound heterozygous mutation in the MRPL44 gene on chromosome 2q36.1.
Identifier: DOID:0111469
Synonyms: COXPD16; infantile hypertrophic cardiomyopathy due to MRPL44 deficiency
Parent terms: is a autosomal recessive disease; is a combined oxidative phosphorylation deficiency
